Organism: Saccharomyces cerevisiae S288C
Source: Alliance of Genome Resources disease annotations
Evidence codes: IEA electronic annotation

Associated genes (8):
- ABF2 (DNA-binding protein ABF2): marker via orthology, IEA based on HMGB1 (Hsa)
- SMF3 (putative divalent metal ion transporter SMF3): implicated via orthology, IEA based on SLC11A1 (Hsa)
- CTS2 (putative chitinase): marker via orthology, IEA based on CHI3L1 (Hsa)
- SMF2 (divalent metal ion transporter SMF2): implicated via orthology, IEA based on SLC11A1 (Hsa)
- ARC35 (Arc35p): marker via orthology, IEA based on ARPC2 (Hsa)
- SMF1 (divalent metal ion transporter SMF1): implicated via orthology, IEA based on SLC11A1 (Hsa)
- PTP1 (tyrosine protein phosphatase PTP1): implicated via orthology, IEA based on PTPN22 (Hsa)
- NHP6A (high-mobility group nucleosome-binding protein): marker via orthology, IEA based on HMGB1 (Hsa)

Further genes annotated to more specific terms (2):
- MIF2 (Mif2p)
- TOP2 (DNA topoisomerase 2)

Disease: systemic scleroderma
A scleroderma that is characterized by fibrosis (or hardening) of the skin and major organs, as well as vascular alterations, and autoantibodies.
Identifier: DOID:418
Synonyms: progressive scleroderma; progressive systemic sclerosis; scleroderma syndrome; systemic sclerosis
Parent terms: is a scleroderma
Child terms with annotated genes: limited scleroderma (2); diffuse scleroderma (1)
